Abnormal Synaptic Transmission MP:0003635
Mus musculus, Enrichr library MGI Mammalian Phenotype Level 4 2024

Set type: genes associated with a phenotype
Resource: http://www.informatics.jax.org/

Genes (32):
- Bsn (bassoon)
- Cacna1a (calcium channel, voltage-dependent, P/Q type, alpha 1A subunit)
- Cacna1b (calcium channel, voltage-dependent, N type, alpha 1B subunit)
- Cacng8 (calcium channel, voltage-dependent, gamma subunit 8)
- Cdc42ep4 (CDC42 effector protein 4)
- Dlg4 (discs large MAGUK scaffold protein 4)
- Dpp6 (dipeptidylpeptidase 6)
- Gabbr1 (gamma-aminobutyric acid type B receptor subunit 1)
- Gabbr2 (gamma-aminobutyric acid type B receptor subunit 2)
- Grm6 (glutamate receptor, metabotropic 6)
- Gsg1l (GSG1-like)
- Hivep2 (human immunodeficiency virus type I enhancer binding protein 2)
- Kcnj6 (potassium inwardly-rectifying channel, subfamily J, member 6)
- Kcnj9 (potassium inwardly-rectifying channel, subfamily J, member 9)
- Mapt (microtubule-associated protein tau)
- Neto1 (neuropilin (NRP) and tolloid (TLL)-like 1)
- Otof (otoferlin)
- Pax6 (paired box 6)
- Phf8 (PHD finger protein 8)
- Plcb4 (phospholipase C, beta 4)
- Prkn (parkin RBR E3 ubiquitin protein ligase)
- Scn1a (sodium channel, voltage-gated, type I, alpha)
- Scn9a (sodium channel, voltage-gated, type IX, alpha)
- Shank3 (SH3 and multiple ankyrin repeat domains 3)
- Slc8a3 (solute carrier family 8 (sodium/calcium exchanger), member 3)
- Slitrk5 (SLIT and NTRK-like family, member 5)
- Smn1 (survival motor neuron 1)
- Snca (synuclein, alpha)
- Stxbp1 (syntaxin binding protein 1)
- Syt1 (synaptotagmin I)
- Tbc1d24 (TBC1 domain family, member 24)
- Usp14 (ubiquitin specific peptidase 14)
